hsa-miR-760
Homo sapiens, Harmonizome dataset MiRTarBase microRNA Targets

microRNA 760. microRNAs (miRNAs) are short (20-24 nt) non-coding RNAs that are involved in post-transcriptional regulation of gene expression in multicellular organisms by affecting both the stability and translation of mRNAs. miRNAs are transcribed by RNA polymerase II as part of capped and polyadenylated primary transcripts (pri-miRNAs) that can be either protein-coding or non-coding. The primary transcript is cleaved by the Drosha ribonuclease III enzyme to produce an approximately 70-nt stem-loop precursor miRNA (pre-miRNA), which is further cleaved by the cytoplasmic Dicer ribonuclease to generate the mature miRNA and antisense miRNA star (miRNA*) products. The mature miRNA is incorporated into a RNA-induced silencing complex (RISC), which recognizes target mRNAs through imperfect base pairing with the miRNA and most commonly results in translational inhibition or destabilization of the target mRNA. The RefSeq represents the predicted microRNA stem-loop. [provided by RefSeq, Sep 2009] (NCBI Entrez Gene Database, 100126348)

Link: http://mirtarbase.mbc.nctu.edu.tw/php/detail.php?mirtid=MIRT007209
Set type: microRNA
Association: target gene-microRNA associations from low-throughput or high-throughput microRNA targeting studies
Measurement: association by data aggregation

Genes (94):
- ACBD4 (acyl-CoA binding domain containing 4)
- ANKFY1 (ankyrin repeat and FYVE domain containing 1)
- ARFGEF3 (ARFGEF family member 3)
- ATP1B3 (ATPase Na+/K+ transporting subunit beta 3)
- ATXN2L (ataxin 2 like)
- BAG6 (BAG cochaperone 6)
- BAMBI (BMP and activin membrane bound inhibitor)
- BCORL1 (BCL6 corepressor like 1)
- CCAR2 (cell cycle and apoptosis regulator 2)
- COASY (Coenzyme A synthase)
- CORO1B (coronin 1B)
- CSNK2A1 (casein kinase 2 alpha 1)
- DCAF7 (DDB1 and CUL4 associated factor 7)
- DNTTIP1 (deoxynucleotidyltransferase terminal interacting protein 1)
- DROSHA (drosha ribonuclease III)
- DUSP7 (dual specificity phosphatase 7)
- EIF2B5 (eukaryotic translation initiation factor 2B subunit epsilon)
- EIF4EBP2 (eukaryotic translation initiation factor 4E binding protein 2)
- EMC10 (ER membrane protein complex subunit 10)
- EPM2AIP1 (EPM2A interacting protein 1)
- FDFT1 (farnesyl-diphosphate farnesyltransferase 1)
- FEM1A (fem-1 homolog A)
- FHIP1B (FHF complex subunit HOOK interacting protein 1B)
- FKBP4 (FKBP prolyl isomerase 4)
- FOXJ2 (forkhead box J2)
- GPI (glucose-6-phosphate isomerase)
- GTF3C1 (general transcription factor IIIC subunit 1)
- GUSB (glucuronidase beta)
- H2AC13 (H2A clustered histone 13)
- H2BC18 (H2B clustered histone 18)
- H3C4 (H3 clustered histone 4)
- HIPK2 (homeodomain interacting protein kinase 2)
- HMGA2 (high mobility group AT-hook 2)
- HOXA13 (homeobox A13)
- HSP90AA1 (heat shock protein 90 alpha family class A member 1)
- KMT2D (lysine methyltransferase 2D)
- LAMB1 (laminin subunit beta 1)
- LSM2 (LSM2 homolog, U6 small nuclear RNA and mRNA degradation associated)
- LYRM2 (LYR motif containing 2)
- MAGED1 (MAGE family member D1)
- MCRIP2 (MAPK regulated corepressor interacting protein 2)
- MINK1 (misshapen like kinase 1)
- MT-CO1 (mitochondrially encoded cytochrome c oxidase I)
- MT-ND1 (mitochondrially encoded NADH dehydrogenase 1)
- MT-ND2 (mitochondrially encoded NADH dehydrogenase 2)
- MT-ND3 (mitochondrially encoded NADH dehydrogenase 3)
- NCOA6 (nuclear receptor coactivator 6)
- NDFIP2 (Nedd4 family interacting protein 2)
- NFATC2IP (nuclear factor of activated T cells 2 interacting protein)
- NPTX1 (neuronal pentraxin 1)
- NT5DC2 (5'-nucleotidase domain containing 2)
- PAIP1 (poly(A) binding protein interacting protein 1)
- PBX2 (PBX homeobox 2)
- PBX3 (PBX homeobox 3)
- PDCD6IP (programmed cell death 6 interacting protein)
- PDXK (pyridoxal kinase)
- PEF1 (penta-EF-hand domain containing 1)
- PHIP (PHIP subunit of CUL4-Ring ligase complex)
- PPIA (peptidylprolyl isomerase A)
- PRRC2A (proline rich coiled-coil 2A)
- PRXL2B (peroxiredoxin like 2B)
- PSMD3 (proteasome 26S subunit, non-ATPase 3)
- PTMA (prothymosin alpha)
- RAB35 (RAB35, member RAS oncogene family)
- RAB5B (RAB5B, member RAS oncogene family)
- RHOT2 (ras homolog family member T2)
- RPL29 (ribosomal protein L29)
- RPL36A (ribosomal protein L36a)
- RPS2 (ribosomal protein S2)
- RTN3 (reticulon 3)
- SDHA (succinate dehydrogenase complex flavoprotein subunit A)
- SETD1A (SET domain containing 1A, histone lysine methyltransferase)
- SGSM1 (small G protein signaling modulator 1)
- SON (SON DNA and RNA binding protein)
- SRRM1 (serine and arginine repetitive matrix 1)
- ST3GAL2 (ST3 beta-galactoside alpha-2,3-sialyltransferase 2)
- SYMPK (symplekin scaffold protein)
- TLN1 (talin 1)
- TRRAP (transformation/transcription domain associated protein)
- TUBA1B (tubulin alpha 1b)
- TUBA1C (tubulin alpha 1c)
- UBAP2L (ubiquitin associated protein 2 like)
- UBB (ubiquitin B)
- UBE3B (ubiquitin protein ligase E3B)
- UBTF (upstream binding transcription factor)
- UNK (unk zinc finger)
- URB1 (URB1 ribosome biogenesis factor)
- VARS1 (valyl-tRNA synthetase 1)
- WBP1L (WW domain binding protein 1 like)
- WDR46 (WD repeat domain 46)
- WDR6 (WD repeat domain 6)
- XRN2 (5'-3' exoribonuclease 2)
- ZNF618 (zinc finger protein 618)
- ZNF703 (zinc finger protein 703)
